# TRIM37 (tripartite motif containing 37)

Organism: Homo sapiens
Source: ChIP-Atlas target genes
Method: ChIP-seq peaks within 1 kb of the transcription start site, averaged over public experiments; at most 1,000 genes are listed

Genes ranked by mean peak score (10):
- TFF1 (trefoil factor 1)
- GRHL2 (grainyhead like transcription factor 2)
- GREB1 (growth regulating estrogen receptor binding 1)
- RBBP8NL (RBBP8 N-terminal like)
- PDZK1 (PDZ domain containing 1)
- LSMEM1 (leucine rich single-pass membrane protein 1)
- H3Y1 (H3.Y histone 1)
- FLOT1 (flotillin 1)
- OVOL2 (ovo like zinc finger 2)
- BCAS1 (brain enriched myelin associated protein 1)
